Organism: Homo sapiens
Source: Enrichr library DisGeNET
Set type: genes associated with a disease
Resource: https://www.disgenet.org

Genes (14):
AKR1C1 AKR1C2 AMELY DSPP ENAM MMP20 NET1 PRPF38B SLC6A2 SLC6A5 SMOC2 SSUH2 TSPAN1 WDR72

Gene list: Dentin Dysplasia
